Organism: Homo sapiens
Source: Enrichr library Rare Diseases AutoRIF Gene Lists
Set type: genes associated with a disease
Resource: https://amp.pharm.mssm.edu/geneshot/

Genes (10):
- ABCC8 (ATP binding cassette subfamily C member 8)
- CA1 (carbonic anhydrase 1)
- CA2 (carbonic anhydrase 2)
- FGG (fibrinogen gamma chain)
- GK (glycerol kinase)
- GLUD1 (glutamate dehydrogenase 1)
- GLUD2 (glutamate dehydrogenase 2)
- HNF1A (HNF1 homeobox A)
- TYR (tyrosinase)
- UCP2 (uncoupling protein 2)

Gene set: Hyperinsulinism-hyperammonemia syndrome
